# platelet morphogenesis

Organism: Homo sapiens
Source: miEAA, miRPathDB GO Biological process mature

microRNAs (12):
hsa-miR-6885-5p, hsa-miR-135b-5p, hsa-miR-1294, hsa-miR-6795-5p, hsa-miR-4472, hsa-miR-193b-3p, hsa-miR-223-3p, hsa-miR-6887-5p, hsa-miR-9-5p, hsa-miR-4447, hsa-miR-7109-5p, hsa-miR-328-5p
